# lipid carrier activity

Organism: Xenopus tropicalis
Source: Gene Ontology annotations
Aspect: molecular function
Evidence codes: IBA biological aspect of ancestor; IEA electronic annotation

Directly binding to a specific lipid and delivering it either to an acceptor molecule or to a specific location.

Genes annotated directly: enables, IEA (8):
apob, mttp, mttp.2, npc1, npc1l1, vtga1, vtga2, XB6038542

Genes annotated directly: enables, IBA (12):
LOC100494633, abca8, abca2, abca10, LOC116409696, LOC108644461, gm2a, apom, abca3, abca12, abca5, LOC116407817

Further genes annotated to more specific terms (85):
abca1, abca4, abcg5, abcg8, ano3, ano4, ano6, ano7, ano9, apoa1, apoa4, apoa5, apoe, atg2a, atg9a, atg9b, atp10a, atp10b, atp10d, atp11a, atp11b, atp11c, atp8a1, atp8a2, atp8b1,
atp8b3, atp8b4, atp9a, atp9b, c2cd2l, cetp, cidea, cideb, cidec, cptp, gltp, gltpd2, gramd1a, gramd1b, gramd1c, LOC100489081, LOC100490855, LOC100493137, LOC100497953, LOC101731311, LOC101732476, LOC101732542, LOC101733674, LOC116409852, LOC116412463,
mfsd2b, osbpl3, osbpl6, osbpl9, pitpna, pitpnb, pitpnb.2, pitpnc1, pitpnc1l, pitpnm2, plekha8, plscr1, plscr2, plscr3, plscr4, plscr5, pltp, prelid1, prelid2, prelid3a, prelid3b, spns2, star, stard3, stard4,
stard5, tmem30a, tmem30b, tnfaip8l3, ttpa, vmp1, vps13a, vps13c, vps13d, XB994119

Identifier: GO:0005319
Parent terms: is a molecular carrier activity
Child terms with annotated genes: lipid transfer activity (48); intramembrane lipid carrier activity (44)
